Abnormality of calvarial morphology
Homo sapiens, DisGeNET, all sources

UMLS: C4025692
Class: Anatomical Abnormality

Score 0.1 to 0.3 (8):
- ERCC8 (ERCC excision repair 8, CSA ubiquitin ligase complex subunit)
- HNRNPA1 (heterogeneous nuclear ribonucleoprotein A1)
- HNRNPA2B1 (heterogeneous nuclear ribonucleoprotein A2/B1)
- KIT (KIT proto-oncogene, receptor tyrosine kinase)
- SHOX (SHOX homeobox)
- SNAI2 (snail family transcriptional repressor 2)
- VCP (valosin containing protein)
- ERGIC1 (endoplasmic reticulum-golgi intermediate compartment 1)
